Phenotype: abnormal meiotic spindle
Species: Schizosaccharomyces pombe
Database: PomBase single-locus phenotype annotations
Description: A physical cellular phenotype in which the structure of the meiotic spindle is abnormal.
Identifier: FYPO:0000734
Parent terms: is a abnormal spindle
Child terms with annotated genes: short meiotic spindle (1); long meiotic spindle (5); overlapping meiosis I spindles (2); fragmented spindle during meiosis II (1); multiple meiotic spindles (2); meiotic spindle absent from cell during meiosis (3); overlapping meiosis II spindles (1); bent spindle during meiosis I (2); monopolar spindle during meiosis II (1); long spindle microtubules protruding beyond spindle pole body during meiosis I (1)

Genes whose perturbation gives this phenotype (4):
- taz1 (telomere length regulator): taz1-deltamyb-sad1 (fusion_or_chimera, Not assayed or wild type, microscopy) PMID:27611693
- plo1 (Polo kinase Plo1): plo1+ (wild_type, Knockdown, Western blot assay) PMID:20383139
- ubi4 (ubiquitin): ubi4-H45 (amino_acid_mutation, Not assayed or wild type, microscopy) PMID:10623474
- bqt1 (bouquet formation protein Bqt1): bqt1delta (deletion, microscopy) PMID:27611693; bqt1delta (deletion, microscopy) PMID:29123917

Further genes annotated to more specific terms (15):
- alp14 (microtubule polymerase alp14)
- ase1 (antiparallel microtubule cross-linking factor Ase1)
- atg7 (activating enzyme Atg7p)
- dis1 (TOG/XMAP215 microtubule plus end tracking polymerase Dis1)
- fbh1 (DNA helicase I, ubiquitin ligase F-box adaptor Fbh1)
- klp5 (kinesin-8 family plus-end directed microtubule motor Klp5)
- mal3 (microtubule-binding protein Mal3)
- mto1 (gamma tubulin complex linker Mto1)
- pkl1 (kinesin-14 family minus-end directed microtubule motor Pkl1)
- rec8 (meiotic cohesin complex kleisin subunit Rec8)
- skp1 (SCF ubiquitin ligase complex subunit Skp1)
- spo4 (serine/threonine protein kinase (DDK family) Spo4)
- spo5 (meiotic RNA-binding protein 1)
- spo6 (Spo4-Spo6 kinase complex regulatory subunit Spo6)
- ssu72 (RNA polymerase II CTD phosphatase Ssu72)
